Organism: Rattus norvegicus
Source: Alliance of Genome Resources disease annotations
Evidence codes: IEA electronic annotation

Associated genes (1):
- Hspa9 (heat shock protein family A (Hsp70) member 9): implicated via orthology, IEA based on HSPA9 (Hsa)

Disease: autosomal dominant sideroblastic anemia 4
A sideroblastic anemia characterized by an autosomal dominant inheritance pattern.
Identifier: DOID:0060335
Synonyms: AUTOSOMAL DOMINANT SIDEROBLASTIC ANEMIA; SIDBA4; sideroblastic anemia 4
Parent terms: is a autosomal dominant disease; is a sideroblastic anemia
